Pathway: tuberculosis pathway
Species: Rattus norvegicus
Database: Rat Genome Database Pathway Ontology annotations
Description: Mycobacterium tuberculosis is the causative agent of most forms of tuberculosis. Once in the lung, the bacteria interfere with a number of intracellular pathways and processes.
Identifier: PW:0001046
Synonyms: Mycobacterium tuberculosis infection pathway
Parent terms: is a infectious disease pathway
Evidence codes: IEA electronic annotation

Genes annotated directly: IEA from KEGG (168):
Akt1, Akt2, Akt3, Apaf1, Arhgef12, Atp6ap1, Atp6v0a1, Atp6v0a2, Atp6v0a4, Atp6v0b, Atp6v0c, Atp6v0d1, Atp6v0d2, Atp6v1h, Bad, Bax, Bcl10, Bcl2, Bid, C3, Calm1, Calm2, Calm3, Calml3, Calml5,
Camk2a, Camk2b, Camk2d, Camk2g, Camp, Card9, Casp3, Casp8, Casp9, Cd14, Cd209a, Cd209c, Cd209cl2, Cd209e, Cd209l1, Cd74, Cebpb, Cebpg, Chp1, Chp1l1, Chp2, Ciita, Clec4e, Clec4m, Clec7a,
Coro1a, Creb1, Crebbp, Ctsd, Ctss, Cycs, Cyct, Cyp27b1, Eea1, Ep300, Fadd, Fcer1g, Fcgr1a, Fcgr2a, Fcgr2b, Fcgr3a, Hspa9, Hspd1, Ifna1, Ifna2, Ifna4, Ifna4l1, Ifna5, Ifnb1, Ifng,
Ifngr1, Ifngr2, Il10, Il10ra, Il10rb, Il12a, Il12b, Il18, Il1a, Il1b, Il23a, Il6, Irak1, Irak2, Irak4, Itgam, Itgax, Itgb2, Jak1, Jak2, Lamp1, Lamp2, Lbp, LOC120102456, Lsp1,
Ltbr, Malt1, Mapk1, Mapk10, Mapk11, Mapk12, Mapk13, Mapk14, Mapk3, Mapk8, Mapk9, Mrc1, Mrc2, Myd88, Nfkb1, Nfya, Nfyb, Nfyc, Nod2, Nos2, Pik3c3, Pla2r1, Plk3, Ppp3ca, Ppp3cb,
Ppp3cc, Ppp3r1, Ppp3r2, Rab5a, Rab5b, Rab5c, Rab7a, Raf1, Rela, Rfx5, Rfxank, Rfxap, Rhoa, Rhoal1, Ripk2, RT1-Ba, RT1-Bb, RT1-Da, RT1-Db1, RT1-DMa, RT1-DMb, RT1-DOa, RT1-DOb, RT1-Ha, Sphk1,
Sphk2, Src, Stat1, Syk, Tcirg1, Tgfb1, Tgfb2, Tgfb3, Tirap, Tlr2, Tlr4, Tlr6, Tlr9, Tnf, Tnfrsf1a, Tradd, Traf6, Vdr
